Organism: Homo sapiens
Source: MSigDB 2026.2.Hs, Human Phenotype Ontology

Members (27):
- BMPR1B (bone morphogenetic protein receptor type 1B)
- CDKL5 (cyclin dependent kinase like 5)
- CHSY1 (chondroitin sulfate synthase 1)
- COL10A1 (collagen type X alpha 1 chain)
- COL2A1 (collagen type II alpha 1 chain)
- CREBBP (CREB binding lysine acetyltransferase)
- EP300 (EP300 lysine acetyltransferase)
- FANCD2 (FA complementation group D2)
- FGFR3 (fibroblast growth factor receptor 3)
- FIG4 (FIG4 phosphoinositide 5-phosphatase)
- FLNB (filamin B)
- GDF5 (growth differentiation factor 5)
- GNAS (GNAS complex locus)
- IHH (Indian hedgehog signaling molecule)
- KIF15 (kinesin family member 15)
- KIF22 (kinesin family member 22)
- LMBR1 (limb development membrane protein 1)
- MIR140 (microRNA 140)
- MTOR (mechanistic target of rapamycin kinase)
- NPR3 (natriuretic peptide receptor 3)
- RAB23 (RAB23, member RAS oncogene family)
- SHH (sonic hedgehog signaling molecule)
- TBX5 (T-box transcription factor 5)
- TRIO (trio Rho guanine nucleotide exchange factor)
- TRPS1 (transcriptional repressor GATA binding 1)
- VAC14 (VAC14 component of PIKFYVE complex)
- XRCC2 (X-ray repair cross complementing 2)

Set: HP_ABNORMAL_PROXIMAL_PHALANX_MORPHOLOGY_OF_THE_HAND
Abnormal proximal phalanx morphology of the hand
Exact source: HP:0009834
